# aortic atherosclerosis

Organism: Homo sapiens
Source: Harmonizome dataset DISEASES Text-mining Gene-Disease Association Evidence Scores
Set type: disease
Association: gene-disease associations from automated text-mining of biomedical literature
Measurement: association by text-mining

Genes (86):
APOE, LDLR, APOB, ARHGAP31, CETP, LCAT, LPA, SCARB1, TGM5, ABCG5, COG2, ZNF197, GIP, SOAT2, AFG2A, SCARB2, CD36, KALRN, CCL2, APOA1, GRK5, LPL, CRP, ABCG8, MAN2C1,
RARRES2, VLDLR, GPIHBP1, A2M, ABCA1, VCAM1, ICAM1, DUOX1, UTS2, DUOX2, ACE, CMKLR1, MDH2, MBD1, MDH1, UTS2R, IL6ST, SOAT1, BGN, SPP1, CFAP74, S1PR3, AGER, ATG12, TSPO,
GIPR, PPBP, INS, APOBEC3G, CES1, SERPINA12, LIPG, NPEPPS, TLR4, BAK1, IL6, ARRB2, CSN1S1, MMP3, IL12B, HMGA2, G6PC1, APOA5, CCL5, IFT122, MYD88, PCNA, WIPF2, GLO1, ARRB1,
NPC2, TGM4, APP, PLA2G1B, ALB, MAPK3, MMP25, GGT2P, SLC6A7, COL3A1, PLA2G10
